Relations of Homo sapiens C1QL2 in curated interaction databases, through Pathway Commons

C1QL2 interacts with ADGRB3 (BioGRID) [PMID 21262840].